Organism: Mus musculus
Source: Gene Ontology annotations
Aspect: cellular component
Evidence codes: IBA biological aspect of ancestor; IDA direct assay; IEA electronic annotation; ISO sequence orthology; ISS sequence or structural similarity

Genes annotated directly (41):
- Abi2 (abl interactor 2): colocalizes with, ISS; ISO
- Acta1: is active in, IBA | located in, ISS; IEA; ISO
- Actr3 (ARP3 actin-related protein 3): located in, ISO; IEA
- Afap1: is active in, IBA | located in, ISO
- Aif1 (allograft inflammatory factor 1): colocalizes with, ISS; IEA; ISO | located in, IDA (part of microglial cell) PMID:14756805
- Aif1l (allograft inflammatory factor 1-like): colocalizes with, ISS; IBA; IEA; ISO
- Akap13 (A kinase anchor protein 13): colocalizes with, IDA PMID:20139090
- Bloc1s6 (biogenesis of lysosomal organelles complex-1, subunit 6, pallidin): is active in, IDA PMID:19116644
- Cd2ap (CD2-associated protein): is active in, IDA PMID:17606992
- Cnp (2',3'-cyclic nucleotide 3' phosphodiesterase): is active in, IDA (part of myelin sheath) PMID:28076777
- Cobl (cordon-bleu WH2 repeat): colocalizes with, IDA PMID:17956734; IBA
- Coro1c: is active in, IBA; ISO
- Cotl1 (coactosin like F-actin binding protein 1): colocalizes with, IBA
- Cttn (cortactin): colocalizes with, ISS; IBA; IEA; ISO | located in, ISO
- Dbn1 (drebrin 1): colocalizes with, IBA | located in, ISO
- Dbnl (drebrin-like): colocalizes with, IBA
- Fmn1 (formin 1): located in, IEA
- Fmn2 (formin 2): located in, IEA
- Fyn (Fyn proto-oncogene, Src family tyrosine kinase): located in, IDA PMID:17623777
- Gas7 (growth arrest specific 7): located in, IDA PMID:11795944
- Gdpd2 (glycerophosphodiester phosphodiesterase domain containing 2): located in, IDA PMID:12933806
- Hck (Hck proto-oncogene, Src family tyrosine kinase): colocalizes with, ISS; IEA; ISO
- Hcls1 (hematopoietic cell specific Lyn substrate 1): colocalizes with, IBA
- Keap1 (kelch-like ECH-associated protein 1): part of, IDA PMID:14764898
- Lcp1 (lymphocyte cytosolic protein 1): is active in, IBA | located in, IDA (part of microglial cell) PMID:14756805; ISO
- Lmod1 (leiomodin 1 (smooth muscle)): located in, ISS; ISO
- Mark2 (MAP/microtubule affinity regulating kinase 2): located in, ISS; ISO
- Mical1 (microtubule associated monooxygenase, calponin and LIM domain containing 1): is active in, ISO
- Mical2 (microtubule associated monooxygenase, calponin and LIM domain containing 2): is active in, ISO
- Myo9b (myosin IXb): is active in, IBA | located in, ISO
- Palld (palladin, cytoskeletal associated protein): located in, IEA; ISO; ISS PMID:11598191
- Sh2b2 (SH2B adaptor protein 2): located in, IDA (part of B cell) PMID:14993264
- Sptbn4 (spectrin beta, non-erythrocytic 4): located in, IDA (adjacent to adherens junction) PMID:11807096
- Src (src proto-oncogene, non-receptor tyrosine kinase): located in, IDA PMID:17623777
- Tfpt (TCF3 (E2A) fusion partner): colocalizes with, ISS | located in, ISO
- Vps11 (VPS11, CORVET/HOPS core subunit): located in, IDA PMID:14668490
- Vps16 (VSP16 CORVET/HOPS core subunit): located in, IDA PMID:14668490
- Vps18 (VPS18 CORVET/HOPS core subunit): located in, IDA PMID:14668490
- Whrn (whirlin): located in, IDA PMID:12833159
- Wipf1 (WAS/WASL interacting protein family, member 1): is active in, IBA | located in, IDA PMID:22966049; ISO; IEA
- Yes1 (YES proto-oncogene 1, Src family tyrosine kinase): located in, IDA PMID:17623777

Genes annotated directly: is active in, IBA (20):
Twf2, Coro2b, Myo9a, Pls1, Acte1, Diaph3, Twf1, Pls3, Coro2a, Tpm2, Coro7, Tpm3, Tpm1, Tpm4, Diaph2, Fhdc1, Actbl2, Coro6, Diaph1, Actb

Genes annotated directly: located in, IEA; ISO (5):
- Myo1b (myosin IB)
- Shroom4 (shroom family member 4)
- Rhoq (ras homolog family member Q)
- Gjb6 (gap junction protein, beta 6)
- Was (Wiskott-Aldrich syndrome)

Genes annotated directly: colocalizes with, ISO (6):
- Dyrk1a (dual-specificity tyrosine phosphorylation regulated kinase 1a)
- Gas2l1 (growth arrest-specific 2 like 1)
- Tek (TEK receptor tyrosine kinase)
- Myo5a (myosin VA)
- Tsc1 (TSC complex subunit 1)
- Dnaja3 (DnaJ heat shock protein family (Hsp40) member A3)

Genes annotated directly: located in, ISO (13):
Apc2 Cald1 Dapk3 Dlc1 Flna Gck Gng12 Inpp5d Myh9 Pak1 Pawr Ptges3 Vcl

Genes annotated directly: located in, ISS; IEA; ISO (10):
Ackr2, Amot, Avil, Dmtn, Ezr, Lima1, Lmod2, Luzp1, Misp, Tmod1

Genes annotated directly: is active in, IBA | located in, IEA; ISO (5):
Actc1 Pof1b Coro1a Coro1b Actg1

Genes annotated directly: colocalizes with, IEA; ISO (5):
Gas2l2, Actn1, Rac1, Anxa1, Rac2

Further genes annotated to more specific terms (30):
Arpc2, Arpc3, Carmil1, Dpysl3, Dusp22, Espn, Jam3, Kptn, Ldb3, Map3k1, Myo18b, Myo1a, Myo1c, Myo1f, Myo3a, Myo6, Nckap1, Pdlim1, Pdlim2, Pdlim3, Pdlim4, Pdlim5, Pdlim7, Rac3, Specc1,
Specc1l, Tmod3, Tmsb15a, Tmsb15b1, Tmsb15b2

GO term: actin filament
A filamentous structure formed of a two-stranded helical polymer of the protein actin and associated proteins. Actin filaments are a major component of the contractile apparatus of skeletal muscle and the microfilaments of the cytoskeleton of eukaryotic cells. The filaments, comprising polymerized globular actin molecules, appear as flexible structures with a diameter of 5-9 nm. They are organized into a variety of linear bundles, two-dimensional networks, and three dimensional gels. In the cytoskeleton they are most highly concentrated in the cortex of the cell just beneath the plasma membrane.
Identifier: GO:0005884
Synonyms: microfilament
Parent terms: is a polymeric cytoskeletal fiber; part of actin cytoskeleton
Child terms with annotated genes: filamentous actin (34); actin filament branch point (1)
